# cyclin-dependent protein kinase activating kinase holoenzyme complex

Organism: Homo sapiens
Source: Harmonizome dataset GO Cellular Component Annotations 2015
Set type: cellular component

A cyclin-dependent kinase activating kinase complex capable of activating cyclin-dependent kinases by threonine phosphorylation, thus regulating cell cycle progression. consists of a kinase, cyclin and optional assembly factors, in human CDK7, CCNH and MNAT1. CAK activity is itself regulated throughout the cell cycle by T-loop phosphorylation of its kinase component (CDK7 in human). Phosphorylation of serine residues during mitosis inactivates the enzyme. Also capable of CAK phosphorylating the carboxyl-terminal domain (CTD) of RNA polymerase II and other transcription activating proteins, as part of the general transcription factor TFIIH. (Gene Ontology, GO_0019907)

Genes (6):
CCNH, ERCC2, HOXC10, HSPD1, KDM5A, PUF60

Link: http://amigo.geneontology.org/amigo/term/GO:0019907
